Disease: Charcot-Marie-Tooth disease type 2A2B
Species: Saccharomyces cerevisiae S288C
Database: Alliance of Genome Resources disease annotations
Description: A Charcot-Marie-Tooth disease type 2 characterized by onset of peripheral neuropathy in the first years of life that has material basis in homozygous or compound heterozygous mutation in the MFN2 gene on chromosome 1p36.22.
Identifier: DOID:0111557
Synonyms: AR-CMT2, Ouvrier type; autosomal recessive Charcot-Marie-Tooth disease, Ouvrier type; axonal Charcot-Marie-Tooth disease, autosomal recessive, type 2A2B; axonal Charcot-Marie-Tooth disease, type 2A2B; CHARCOT-MARIE-TOOTH DISEASE, AXONAL, AUTOSOMAL RECESSIVE, TYPE 2A2B; CMT2A2B
Parent terms: is a autosomal recessive disease; is a Charcot-Marie-Tooth Disease Type 2A2
Evidence codes: IEA electronic annotation; IMP mutant phenotype; ISS sequence or structural similarity

Associated genes (1):
- FZO1 (mitofusin): implicated via orthology, IEA based on MFN2 (Hsa) | implicated, IMP PMID:19812251; ISS based on MFN2 (Hsa) PMID:19812251
